sickle cell disease
Caenorhabditis elegans, Alliance of Genome Resources disease annotations

A blood protein disease that is characterized by chronic hemolytic anemia and intermittent vaso-occlusive events that result in tissue ischemia leading to acute and chronic pain as well as organ damage that can affect any organ system, resulting from the replacement of one of the beta-globin subunits in hemoglobin with atypical hemoglobin molecules called hemoglobin S which can distort red blood cells into a sickle or crescent shape. Sickle cell disease subtypes should include a detailed genotypic description for the hemoglobin molecules (e.g., Hb S/S, Hb S/C, Hb S/β0-thalassemia).

Identifier: DOID:0081445
Synonyms: HB SS DISEASE; sickle cell diseases; sickle cell disorder; sickle cell disorders
Parent terms: is a hemoglobinopathy; is a blood protein disease
Child terms with annotated genes: sickle cell anemia (60)
Evidence codes: IEA electronic annotation

Associated genes (2):
- glb-14 (Globin domain-containing protein): implicated via orthology, IEA based on HBB (Hsa)
- glb-34 (Globin domain-containing protein): implicated via orthology, IEA based on HBB (Hsa)

Further genes annotated to more specific terms (58):
abts-4, bcl-11, cat-4, cyp-23A1, cyp-33A1, cyp-33B1, cyp-33C1, cyp-33C11, cyp-33C12, cyp-33C2, cyp-33C3, cyp-33C4, cyp-33C5, cyp-33C6, cyp-33C7, cyp-33C8, cyp-33C9, cyp-33D1, cyp-33D3, cyp-33E1, cyp-33E2, cyp-34A1, cyp-34A10, cyp-34A2, cyp-34A5,
cyp-34A6, cyp-34A7, cyp-34A8, cyp-34A9, cyp-35A1, cyp-35A2, cyp-35A3, cyp-35A4, cyp-35A5, cyp-35B1, cyp-35B2, cyp-35B3, cyp-35C1, cyp-35D1, cyp-36A1, dach-1, gpx-3, gst-10, gst-23, hxk-2, hxk-3, mec-6, mthf-1, poml-2, poml-3,
poml-4, scav-1, scav-2, scav-3, scav-4, scav-5, scav-6, spc-1
